Organism: Mus musculus
Source: miEAA, miRBase Seed family mature

microRNAs (3):
- mmu-miR-3473d
- mmu-miR-674-5p
- mmu-miR-1947-3p

microRNA set: CACUGAG
